# N-acetylglucosamine catabolic process

Organism: Caenorhabditis elegans
Source: Gene Ontology annotations
Aspect: biological process
Evidence codes: IBA biological aspect of ancestor

The chemical reactions and pathways resulting in the breakdown of N-acetylglucosamine. The D isomer is a common structural unit of glycoproteins in plants, bacteria and animals; it is often the terminal sugar of an oligosaccharide group of a glycoprotein.

Genes annotated directly (2):
- T03F6.3 (Glucosamine-6-phosphate deaminase): involved in, IBA
- F59B2.3 (N-acetylglucosamine-6-phosphate deacetylase): involved in, IBA

Identifier: GO:0006046
Synonyms: N-acetylglucosamine breakdown; N-acetylglucosamine catabolism; N-acetylglucosamine degradation
Parent terms: is a N-acetylglucosamine metabolic process; is a glucosamine-containing compound catabolic process
